GO term: spliceosomal complex assembly
Species: Caenorhabditis elegans
Database: Gene Ontology annotations
Description: The aggregation, arrangement and bonding together of a spliceosomal complex, a ribonucleoprotein apparatus that catalyzes nuclear mRNA splicing via transesterification reactions.
Identifier: GO:0000245
Parent terms: is a protein-RNA complex assembly; part of mRNA splicing, via spliceosome
Child terms with annotated genes: mRNA splice site recognition (14); U2-type prespliceosome assembly (2)
Aspect: biological process
Evidence codes: IBA biological aspect of ancestor; IEA electronic annotation

Genes annotated directly (7):
- D1007.4 (AD domain-containing protein): involved in, IEA
- sftb-1 (Splicing factor 3B subunit 1 domain-containing protein): involved in, IEA; IBA
- smi-1 (Gem-associated protein 2): involved in, IEA
- spk-1 (Serine/threonine-protein kinase spk-1): involved in, IBA
- syf-3 (Pre-mRNA-splicing factor Syf1/CRNKL1-like C-terminal HAT-repeats domain-containing protein): involved in, IBA
- uaf-1 (Splicing factor U2AF 65 kDa subunit): involved in, IBA
- usp-39 (Ubiquitin carboxyl-terminal hydrolase 39): involved in, IEA; IBA

Further genes annotated to more specific terms (15):
cus-2, etr-1, F07D3.3, isy-1, luc-7L, luc-7L3, mog-2, prp-39, repo-1, rnp-6, rsp-3, snrp-3, swp-1, unc-75, Y119D3B.12
